Organism: Rattus norvegicus
Source: Rat Genome Database disease ontology annotations
Evidence codes: ISO sequence orthology

Genes annotated directly (1):
- Egf (epidermal growth factor): ISO from CTD; ISO from OMIM; ISO from ClinVar PMID:17576681

Disease: renal hypomagnesemia 4
A hypomagnesemia characterized by isolated hypomagnesemia due to renal loss with normal serum calcium levels and urinary calcium excretion that has material basis in homozygous mutation in the EGF gene on chromosome 4q25.
Identifier: DOID:0060882
Synonyms: EGF-RELATED CONDITION; HOMG4; normocalciuric renal hypomagnesemia
Parent terms: is a primary hypomagnesemia; is a renal tubular transport disease
